# GO0005088 ras guanyl nucleotide exchange factor activity

Organism: Homo sapiens
Source: miEAA, miRWalk GO mature

microRNAs (5):
- hsa-miR-21-5p
- hsa-miR-335-5p
- hsa-miR-26b-5p
- hsa-miR-23b-3p
- hsa-miR-98-5p
